Transcription factor: ZNF544 (zinc finger protein 544)
Species: Homo sapiens
Database: ChEA3 tissue library, other lower GI
Content: genes co-expressed with the factor in samples of this tissue

Co-expressed genes (300):
MTO1, KIN, NMNAT1, RPL7L1, DLEU1, IFT38, HNRNPA1P54, SSTR2, ZNF26, ANKRD36C, CHST12, SCAND2P, XPNPEP3, CATSPERG, ZNF891, ZNF814, SRGAP3, ZNF383, MTRFR, TRAPPC2, GDPGP1, SCIMP, CACNA1A, KIAA2012, ZC3H12D,
SLC35E3, SDCCAG8, CTCFL, RAD51D, TRNAU1AP, C15orf40, TRIM72, SNUPN, ARL17B, YIPF4, SLC9A7, CCDC122, ALG14, NANOG, OR7D2, PAAF1, ZNF554, PGBD4, AC025335.1, GSTO2, AFG2A, UBE2Q2P1, FRRS1L, PRXL2C, ALOX12P2,
NBPF9, USP8, ANKRD36, PCDHGB8P, RP11-307A17.2, ZNF774, STAG3L3, FAM221A, MEMO1, EFCAB12, INPP5B, MCPH1, ZNF169, FBXO27, RP11-111M22.2, POLR1G, GIGYF2, CCDC90B, RPS6P20, P2RX7, ANKRD36B, F2RL3, ZNF556, DHODH, IGHVII-30-43,
KLRD1, ZNF382, C5AR2, TSEN2, ZNF283, GEMIN6, ZNF788P, ZNF611, ZC3H6, EXPH5, SYTL1, INO80C, SFXN2, ALG11, OPA3, ZNF200, CYB5R5, RP11-567M21.3, FBXL20, SAG, METTL2B, DRAXIN, AC093642.5, ZNF483, DOCK8-AS1,
ZNF793, CCDC32, H2BC15, DFFA, ZNF431, KIF27, FUT1, POLK, EFCAB5, ZNF765, HINFP, TBCCD1, P2RX5-TAX1BP3, RPL32P3, DMAC2L, ZBTB8B, MOCS3, HELB, RSPH3, SUZ12P1, CMB9-22P13.1, MNAT1, SPRYD4, EMP2, RASGRP3,
PCNX2, SCLY, MPV17L, CERS5, CROCCP2, RSRC2, ZNF506, CYP1A2, ZNF546, ZNF620, KDM5A, TMEM192, RPAIN, TXNL4B, CDK5RAP2, ZNF844, LIN28A, SNX29P2, EDRF1, C3orf62, EPC1, TCTN2, FAM228B, ADCY2, CYP20A1,
MAGI1, CCDC142, CROCCP3, AC074019.2, RP11-177B4.1, LLPH, MCF2L2, ZNF268, KCNJ6, AGBL1, CTB-167G5.6, ZNF567, IKZF3, ODAPH, ACOXL, WHAMMP3, PHACTR4, RP11-365F18.3, ZNF8, RPS6KA5, HES2, BAZ2B, ZNF701, C17orf75, C2orf92,
SPN, MGC2752, SUN3, CEP152, BNIPL, DNAAF1, NRDE2, H2BC6, SRGAP1, RP11-570L14.1, NSRP1, SUGT1, LINC02210, CCDC125, RP11-252A24.2, UPF2, ARHGEF38, HSPA4L, AHI1, SMIM8, ZBTB25, CCDC30, KCNB1, MED6, ZNF850,
UIMC1, RP11-226E21.4, CSMD3, ASTN2, BCAS4, RP11-353N4.5, KBTBD12, SLC50A1, TEN1-CDK3, ZNF7, FAM227A, ERICH1, ZBTB8A, PPP5D1P, AP5S1, ZNHIT3, PPP1R9A, RP11-10O17.1, RNF8, SCRG1, LTO1, MTRNR2L4, RP11-385J1.3, XKR4, ZNF321P,
PSPN, TNFRSF13C, CCDC148, MMACHC, RDH16, C4orf36, RASEF, POLR2J3, LRRC37A4P, SLC27A5, PKD2L2, ATXN3, TRUB2, RRN3P3, RP11-124L9.2, PCLAF, ZNF562, RP11-804M7.1, AP006285.1, AP006285.2, LARP1B, FAM133B, SLC22A25, TMEM161B, MRPS33,
RHEX, BBOF1, C12orf60, NOL9, RP11-423H2.1, PEX26, GAN, CLN3, ETF1P2, ORC6, TSPAN10, IQANK1, EFCAB11, IMMP1L, GNL3L, SERPINA10, LSG1, MYLK3, XKR5, TEX9, CATIP, ZFP42, PUS1, HEMK1, ELOC,
DRC8, DHFR2, VPS53, SYNE4, PCLO, DNAH9, DYNC1I2, CRPPA, ZNF250, CIMIP5, GMEB1, ARMH4, FAM110A, ADAMTSL3, SGO2, ZNF19, CFAP53, TNFRSF10A, PMM2, WDR31, GARRE1, ERCC4, CRX, ZNF738, DUSP28
